Organism: Homo sapiens
Source: Enrichr library huMAP
Set type: proteins that physically interact with the named protein or belong to its complex
Resource: http://proteincomplexes.org/

Genes (65):
BRIX1 RPL15 FTSJ3 LIN28B MYBBP1A ZC3HAV1 GNL3 DDX56 ZCCHC3 RRP9 PES1 RSL1D1 POP1 CCDC137 LARP7 RPL26L1 EBNA1BP2 RBM19 TTF1 DDX24 UPF1 GLYR1 RPL7L1 DDX27 RPS5
RPS13 NOC3L NSD2 CHLSN TENT4B DKC1 RRS1 NOL12 NOP56 DDX31 RBM34 NIP7 IMP3 RPL17 ZNF771 LLPH MRTO4 RPL26 BOP1 NOP16 DDX21 NSA2 GZF1 RPS24 MOV10
NOP53 ZNF512 RRP8 DHX30 SURF6 GTPBP4 ZCCHC9 NOC2L REXO4 DDX18 FYTTD1 RBM28 RPF2 NKRF PURA

Gene set: NIFK
